# primary ciliary dyskinesia 27

Organism: Drosophila melanogaster
Source: Alliance of Genome Resources disease annotations
Evidence codes: IEA electronic annotation

A primary ciliary dyskinesia that is characterized by autosomal recessive inheritance with neonatal respiratory distress, recurrent upper and lower airway disease, and bronchiectasis and has material basis in homozygous mutation in the CCDC65 gene on chromosome 12q13.

Associated genes (2):
- CG10510 (uncharacterized protein): implicated via orthology, IEA based on DRC2 (Hsa)
- CG30259 (uncharacterized protein): implicated via orthology, IEA based on DRC2 (Hsa)

Identifier: DOID:0110611
Synonyms: CILD27; primary ciliary dyskinesia 27 without situs inversus
Parent terms: is a primary ciliary dyskinesia
